Set: TG(22:6(4Z,7Z,10Z,13Z,16Z,19Z)/20:4(5Z,8Z,11Z,14Z)/22:6(4Z,7Z,10Z,13Z,16Z,19Z))[iso3]
Species: Homo sapiens
Database: Harmonizome dataset HMDB Metabolites of Enzymes
Link: http://www.hmdb.ca/metabolites/HMDB10559
Set type: metabolite
Association: protein-metabolite associations by manual literature curation
Measurement: association by literature curation

Genes (26):
DGAT2, PLIN4, GPAT3, MOGAT1, PNLIPRP2, MOGAT2, LIPC, PNPLA3, PNLIP, PNLIPRP1, MTTP, CES1, PNPLA4, LIPE, MGLL, P4HB, PNLIPRP3, CEL, MOGAT3, PNPLA2, LIPG, DGAT1, LIPF, PLB1, LPL,
APOC2
